Organism: Homo sapiens
Source: ChEA3 tissue library, lung
Content: genes co-expressed with the factor in samples of this tissue

Co-expressed genes (300):
FAM3D, SLC5A8, PRLR, DSP, GLP1R, ERBB3, FOXC1, PRR27, AQP5, VTCN1, NPY1R, FDCSP, ROPN1B, SPTSSB, SOX10, CD24, DDR1, PROM1, CREB3L4, PPP1R1B, OXGR1, SLC4A11, CALML5, PRELID3BP4, CLDN10,
NET1, ELF5, DSC2, HOXC12, GRHL1, CD164, TDRD5, EPHB3, ROPN1, KCNN4, NDRG2, BARX2, KRTAP21-1, ELAPOR1, RGL2, GSTA3, CLPSL1, OR7E156P, OTX1, NECTIN4, TMEM123, SFRP1, ATP1A1, RP11-276H19.4, CRACR2B,
ATP6V0A4, MELTF, BNIP3P33, PERP, SLC12A2, LMO4, GLYR1, PALMD, PPM1L, SPDEF, KRT33A, DTNB, ALDH9A1, SOX8, PAIP1, CILK1, UBN1, PPP1R1A, BASP1P1, GABRR1, ATL2, KRT23, CRISPLD1, OR7E140P, VSIG10L,
PADI2, TTYH1, ALDH3B2, HOXC13, OR2B8, OR7E149P, SLC14A1, SERTAD4, VANGL2, AP000344.4, SLC5A1, IL17RC, CHRM3, EPCAM, C6orf141, AP000350.8, CES5AP1, KCNS1, HEBP2, ARFGAP3, CEACAM1, OR7E110P, PHB1P4, MTMR12, ODAM,
ZPLD1, NPY5R, FAIM2, ETV6, CSN2, IL17RE, TLX1, ITGA6, CLSTN1, ARFGEF3, RTN4RL1, DZIP1, OGFRL1, PLEKHB1, GJB6, ALDH5A1, PRSS8, RP11-666A20.3, HIP1R, HOXC11, PPL, CLDN8, BEND7, MBOAT1, AMOT,
PIAS3, AC254560.1, COL9A3, KCNK5, MIA, CCDC160, DEPTOR, OR7E115P, IL17RD, SOX13, GMDS, CHRM1, OR7E155P, KRT6B, LHFPL1, SIRAL2, TOMM20, KLF5, RASGEF1C, KIAA1671, SYT7, S100A1, COMMD2, GNAS, WWP2,
CMTR1, HMGB3P24, NMRAL1, CD46, SELENOV, PUM2, ZNF679, PSME4, ZKSCAN1, PABPC1L2B, OR13E1P, EIF2A, MMUT, AZGP1P1, PRKD3, RP11-640I15.2, ARHGEF37, SPACA4, RAVER2, RP11-488L18.6, RPS29P2, VPS52, PLEKHA7, AUTS2, KRTAP5-10,
PTK7, CMYA5, PABPC1, REPS1, TRAF4, ITGA9, SLC26A2, TM9SF2, MANSC1, CHD3, TMTC4, ZNF750, ATF6B, CARMIL1, CPAMD8, OXR1, UBXN4, GALNT13, TFCP2L1, RP11-574M7.2, SLC60A1, TET3, GSTA4, CAMSAP3, QPCT,
PDCD4, FMO6P, ZNF704, CTNNB1, EPHA7, RXRB, CYP2J2, SERP1, BCL11A, RAB3D, GGT6, MAPK13, RGS7BP, TMEM8B, MPZL1, TRIL, ZIC1, PTH2R, PDE9A, PATZ1, RP11-674E16.1, RP11-295D4.7, ESRP1, TMEM63A, RANBP9,
KIAA1217, ZIC4, ROGDI, SLC11A2, PLCH1, PRP4K, RP11-459D22.1, STRN, GDPD5, OR5G3, ST8SIA2, PTTG1IP, ZG16B, KRTCAP3, ANKRD18EP, KDM5B, MNMIP1, ZNF33A, BICDL2, PCDHB10, PPY2P, DSG2, OR7E136P, MIA-RAB4B, SOSTDC1,
TNK1, BRPF3, PTPRF, EHMT2, ARHGAP32, KDM7A, EPHB4, FNBP1L, ZKSCAN8, PHF10, PLXNB3, RP11-258C19.4, PPP1CB, SMTNL2, MIMS2, DTX4, RP11-439I14.1, STK38L, PCMTD2, SCMH1, ATAT1, ZBTB5, PYROXD2, SH3BP4, ATP9A,
KCNAB1, FZD7, HID1, MED23, ESRP2, RP1-152L7.5, RNF141, CDC42BPG, IRF6, KB-1269D1.8, LMBRD1, DHX36, CHDH, GRHL2, OBP2B, AKAP1, DDAH2, ZNF514, S100B, BMI1, HOOK1, ARHGEF35, LRATD2, GTF2I, SMARCD2

Transcription factor: EHF (ETS homologous factor)
